Transcription factor: ZBTB26 (zinc finger and BTB domain containing 26)
Species: Homo sapiens
Database: ChEA3 tissue library, all tissues
Content: genes co-expressed with the factor in samples of this tissue

Co-expressed genes (300):
ZNF724, DZIP1, AK4P4, ZUP1, IPO8, BRCA2, ABCD3, TAL2, DCUN1D4, C2orf42, MARCKS, RAD17, NUP62CL, POLR3GL, BUB3P1, MOB1A, VBP1, CRISPLD1, ZNF292, CROCCP3, UBE2W, CICP14, AP3B1, CDK1, RPL31P35,
DDAH1, RP11-1198D22.1, RP11-557J10.3, SRSF6, VPS35, CCDC30, RP11-170N16.2, AC024937.4, PRR13P2, ATAD1, ROCK1, ZNF528, RP11-288H12.3, AC016716.1, SBNO1, JADE1, BTF3P8, TRMT61B, SLC30A4, FBXO11, UBXN2B, KIAA0753, RP11-885L14.1, RBBP6, LRRCC1,
ZNF709, HAUS6P1, RP11-10L12.2, ZCCHC2, GPR75, KIF21A, FCF1P2, HMBOX1, ATRX, ORC3, COPB1, ZNF209P, DCAF13, SEPTIN7, RAB30, TOX3, POLR2B, GHC-210E9.2, EEF1AKMT2, MKRN2OS, NOL8, RPAP3, THOC1, PIBF1, KBTBD6,
IPO5P1, RP11-497H16.8, GUSBP9, PPP4R3B, AC073052.1, SDCBP, FAM117B, NHS, KRT17P5, HMMR, RPS2P52, SLC7A13, SMU1, RPL13AP17, KRT17P7, KRCC1, ESCO1, EIF4BP3, HNRNPDL, ABCA8, PANK1, FBXW2, PTENP1, METTL24, RABEP1,
PPIL3, SLC10A7, BRAFP1, IQCF1, EEIG2, GSPT2, ZNF300P1, RP4-675G8.3, LRRC17, AKAP6, MSL3B, ZNF416, SYNC, SPINK8, UBE2FP1, CALM2, TUB, MPZL3, ORC2, MAF, HAT1, RPL7P52, PUS3, CNGB3, ODR4,
NAP1L4P3, HOOK3, DCUN1D1, PLEKHA5, ZNF660, DRC8, SEC31A, HAUS6, SPDYA, DCTN4, WTAP, RP11-496H1.1, RP11-474G23.1, ARFGEF2, RP11-85G20.1, ADAM17, KANSL3, NUCLEOLINP1, EIF4BP6, ZNF691, ENAH, TRIB2, CNTN6, BRD8, VPS35P1,
RP11-340I6.6, DHX40, RP11-76H14.2, SRGAP2, TRDMT1, FIGN, RP11-571M6.15, TMEM88, PIGF, NUDT3, C1DP5, CCT8, CDH8, TIMM10B, CDR2, ZMYM2, SLC18A3, ARHGAP18, AC011043.2, AC011841.1, ZNF8-ERVK3-1, CTD-2213F21.1, RP11-488L18.6, TEX10, SPICE1,
PMS2P10, DCLRE1C, MISO1, TMEM178A, KATNA1, UHMK1, NHSL1, ZRANB2, RFX7, RP11-474L23.3, GLDC, ABCB10, RANP8, DMTF1, PAIP1, SLC25A40, RSPRY1, SRGAP2B, PTCHD1, CDC16, C3orf38, F8A3, SP3, RABGAP1, PARP4P1,
EXTL2, HMGCS1, IQCB1, HMGB1, PPIG, POU3F2, ZNF180, KIAA1586, MTDH, RMND5A, CCT6P2, ARFIP1, EXOSC3, SCYL2, ANKHD1, SLC30A7, H3-3B, SESTD1, EIF5, AC138517.6, SRP19, TRIM59, AC011043.1, TERB2, MARF1,
BOD1L1, SREK1IP1, RAD9B, UBFD1, GLYATL1P4, RP5-875O13.7, ACRV1, MAK, ICE2, IFT81, GOLGA4, C5orf22, RBBP4, IFIT5, TET3, BNIP3P17, MED14, ST6GALNAC5, SNX14, LXN, CRBN, REV3L, RAB14, R3HDML, MFF,
NOLC1, HSF5, SASS6, TDP1, POC1B, ADSL, MORF4L1, RP11-756P10.3, TWSG1, FAM120C, ZNF286A, WDR37, EXOC5, SEPTIN7P7, RFLNA, LGR4, CDH6, SMAD5, BEND3P1, NUDT16L2P, PSPHP1, PARG, NKAIN3, EPM2AIP1, SLC30A9,
ARL6IP1P2, AC010646.3, RP11-737O24.3, AC004980.8, CCDC160, SLC12A8, ANKFN1, ZKSCAN1, RP11-308D16.2, WDHD1, RP11-144C15.2, DZIP3, CLEC1A, RP11-497H16.5, FIZ1, ARPP19, SMC2, CH17-264B6.3, PRELID3B, USP7, AK6, AK3, C1DP1, CSNK1A1, GAN
